abnormal trophoblast giant cells
Mus musculus (genes given as human orthologs), Harmonizome dataset MPO Gene-Phenotype Associations

anomaly of the cells covering the blastocyst that erode the uterine mucosa and contribute to the formation of the placenta (Mammalian Phenotype Ontology, MP_0005033)

Link: http://www.informatics.jax.org/searches/Phat.cgi?id=MP:0005033
Set type: phenotype
Association: gene-phenotype associations from phenotyping studies of knockout mice
Measurement: association by various assays depending on phenotype

Genes (72):
- ALKBH1 (alkB homolog 1, histone H2A dioxygenase)
- ARNT (aryl hydrocarbon receptor nuclear translocator)
- AURKB (aurora kinase B)
- BIRC5 (baculoviral IAP repeat containing 5)
- BMP5 (bone morphogenetic protein 5)
- BRCA1 (BRCA1 DNA repair associated)
- CDKN1C (cyclin dependent kinase inhibitor 1C)
- CDX2 (caudal type homeobox 2)
- COPS2 (COP9 signalosome subunit 2)
- CSNK2B (casein kinase 2 beta)
- CUL3 (cullin 3)
- CUL7 (cullin 7)
- DNM1L (dynamin 1L)
- DNMT3L (DNA methyltransferase 3 like)
- EGFR (epidermal growth factor receptor)
- EGLN1 (egl-9 family hypoxia inducible factor 1)
- EHMT2 (euchromatic histone lysine methyltransferase 2)
- ELAVL1 (ELAV like RNA binding protein 1)
- ELF5 (E74 like ETS transcription factor 5)
- ENPP2 (ectonucleotide pyrophosphatase/phosphodiesterase 2)
- EOMES (eomesodermin)
- EPCAM (epithelial cell adhesion molecule)
- ERF (ETS2 repressor factor)
- ESRRB (estrogen related receptor beta)
- ETS2 (ETS proto-oncogene 2, transcription factor)
- FEN1 (flap structure-specific endonuclease 1)
- FGFR2 (fibroblast growth factor receptor 2)
- FRS2 (fibroblast growth factor receptor substrate 2)
- FZR1 (fizzy and cell division cycle 20 related 1)
- GAB1 (GRB2 associated binding protein 1)
- HAND1 (heart and neural crest derivatives expressed 1)
- HGF (hepatocyte growth factor)
- IL11RA (interleukin 11 receptor subunit alpha)
- ITGB3 (integrin subunit beta 3)
- ITGB7 (integrin subunit beta 7)
- KDM6A (lysine demethylase 6A)
- KRT8 (keratin 8)
- MAPK14 (mitogen-activated protein kinase 14)
- MDFI (MyoD family inhibitor)
- MED1 (mediator complex subunit 1)
- MET (MET proto-oncogene, receptor tyrosine kinase)
- MFN2 (mitofusin 2)
- MTOR (mechanistic target of rapamycin kinase)
- NCOA6 (nuclear receptor coactivator 6)
- NODAL (nodal growth differentiation factor)
- PBRM1 (polybromo 1)
- PLAC1 (placenta associated 1)
- PMM2 (phosphomannomutase 2)
- PNPLA6 (patatin like domain 6, lysophospholipase)
- PPARG (peroxisome proliferator activated receptor gamma)
- PRDM1 (PR/SET domain 1)
- RECQL4 (RecQ like helicase 4)
- RPTOR (regulatory associated protein of MTOR complex 1)
- RTEL1 (regulator of telomere elongation helicase 1)
- RYBP (RING1 and YY1 binding protein)
- SALL4 (spalt like transcription factor 4)
- SENP2 (SUMO specific peptidase 2)
- SMCHD1 (structural maintenance of chromosomes flexible hinge domain containing 1)
- SNX13 (sorting nexin 13)
- SOCS3 (suppressor of cytokine signaling 3)
- SOX2 (SRY-box transcription factor 2)
- SPINT1 (serine peptidase inhibitor, Kunitz type 1)
- SSB (small RNA binding exonuclease protection factor La)
- TEAD4 (TEA domain transcription factor 4)
- TFAP2C (transcription factor AP-2 gamma)
- TFDP1 (transcription factor Dp-1)
- THBD (thrombomodulin)
- TRRAP (transformation/transcription domain associated protein)
- TTPA (alpha tocopherol transfer protein)
- TXNRD1 (thioredoxin reductase 1)
- VPS53 (VPS53 subunit of GARP complex)
- ZPR1 (ZPR1 zinc finger)
